one-carbon metabolic process
Candidozyma auris, Gene Ontology annotations

The chemical reactions and pathways involving the transfer of one-carbon units in various oxidation states.

Identifier: GO:0006730
Synonyms: one carbon metabolic process; one carbon metabolism; one-carbon metabolism; one-carbon transfer metabolic process; one-carbon transfer metabolism
Parent terms: is a small molecule metabolic process
Child terms with annotated genes: tetrahydrofolate interconversion (2)
Aspect: biological process
Evidence codes: IEA electronic annotation

Genes annotated directly (2):
- CJI97_004415: acts upstream of or within, IEA
- B9J08_005123: acts upstream of or within, IEA

Further genes annotated to more specific terms (2):
B9J08_003791, B9J08_005225
